Organism: Candida albicans SC5314
Source: Candida Genome Database phenotype annotations

Genes whose perturbation gives this phenotype (1):
- RTA2 (phospholipid-translocating ATPase): null, homozygous diploid, classical genetics PMID:19002381

Phenotype: resistance to chemicals: decreased (econazole)
Parent terms: is a resistance to chemicals: decreased
